Organism: Mus musculus
Source: Enrichr library SILAC Phosphoproteomics
Set type: proteins whose phosphorylation changes after a perturbation
Resource: http://amp.pharm.mssm.edu/lib/keacommandline.jsp

Genes (113):
Nvl, Eef1d, Kbtbd11, Birc6, Marcksl1, Srsf1, Npm1, Prrc2c, Ralbp1, Agps, Sumo1, Naf1, Safb2, Ddx46, Hnrnpd, Lrrfip1, Sik3, Fam76b, Dnajc2, Ppil4, Dnmt1, Snap23, Ddx21, Slk, Trp53bp1,
Ybx3, Sec31a, Eif5b, G3bp1, Ap3d1, Macir, Eif4g1, Cap1, Huwe1, St13, Nrbp1, Golm1, Tpr, Nmt1, Srsf2, Igf2r, Rbm10, Med24, Nol7, Spout1, Gnl3, Chlsn, Tmem87b, Cul3, Ddx55,
Nipbl, Rpl12, Mta3, Arid1a, Ddx54, Pdcd4, Ptma, Larp1, Azi2, Hp1bp3, Sltm, Arglu1, Knop1, Pcm1, Rrp1, U2af2, Plekho2, Lmna, Tcof1, RP23-198E14.7, Aagab, Bclaf1, Smarcc2, Rbm19, Hnrnpc,
Abcf1, Ythdc1, Pak4, Chd4, Hdgf, Ybx1, Eif3j1, Thrap3, Psma3, H1f4, Chd3, Map4, Mdc1, Eif3g, H1f3, Ccnk, Nucleolin, Dkc1, Gpatch4, Ssrp1, Lmnb1, Srrm1, Dnajc5, Hnrnpu, Srrm2,
Ahnak2, Mcm2, Reps1, Abl2, Sgpp1, Tex264, Fnbp4, Gatad2b, Rabep1, Ppan, Cdk11b, Uba2, Ppp4r2

Gene set: down LS 90min LPS vs ctrl RAW264.7 macrophage (Mouse) [20222745]
Study: PMID:20222745
